Organism: Homo sapiens
Source: ChEA3 tissue library, endocrine glands
Content: genes co-expressed with the factor in samples of this tissue

Co-expressed genes (300):
AC007325.1, AL365202.1, SHLD2P1, RP11-261C10.7, PRSS36, RP11-402P6.12, AC073900.4, CTD-2192J16.20, AC009065.1, A1CF, TUBBP2, RPL31P61, RP11-346D6.4, WDR93, TLCD3B, AC113404.1, OOEP, FAM222B, DRC12, SERPINB10, ZSCAN4, AC092718.1, RP11-454F8.2, NBPF25P, RP11-231C18.3,
CLPS, RP11-77H9.1, RP11-687F6.4, KLHL32, AC026271.5, WHR1B, PSMC1P11, RPL23A, RP11-67P15.1, RP5-875O13.6, OSBPL5, PSMA8, CDHR2, C19orf38, RP11-397E7.4, MAGEH1, DAZL, KLF17, ST13P18, RPL21P119, RP11-395P16.1, HOXC6, ABC13-47488600E17.1, RP11-50D9.1, TM2D1,
FUT6, SIM2, HMGB1P37, MEIOB, XAGE5, NLRP14, MTND5P13, FDPSP2, TXNL4A, ATF4P3, ZC2HC1B, RP11-1396O13.2, SLC51A, ACER1, ADCY1, RPL17P44, TBC1D3P4, TRIM53AP, DBX1, DPRXP5, EXOC5P1, RP11-458F8.3, ZSCAN5C, RP11-700P18.2, GPAT2,
RP11-212P7.1, ST13P2, RP11-934B9.3, DDX10P2, TEX14, RP11-227D13.2, RPL14P1, CTD-2561J22.3, CTC-559E9.6, CTD-2381F24.1, APOC4-APOC2, LHFPL7, ONECUT3, SPATA3, APOOP5, RP11-188I24.1, TUBB8, SPDYE8, PDGFRL, SCT, RP11-411G7.2, RPL34P21, CEP63, FAM120A2P, KRT18P55,
AC060834.2, PHF5AP1, CPM, ZNF735, PCDHB19P, AC005255.5, ZSCAN5B, POM121L6P, GCKR, RP11-726G23.12, STRA8, TRIM60P13, CTD-2132H18.5, KRT18P46, OTX2, RP1-321E8.5, SEPTIN10P1, RTP3, PTP4A2P2, NUCKS1P1, CCL3, OR2R1P, RPL34P1, KRT18P65, RP11-292B8.2,
TLK2P1, CCL3L1, SLC25A14P1, KRT16P3, RPL29P25, TPTE2P3, KRT18P25, KRT18P16, RP11-956A19.1, COX7A2L, AK4P6, ADGRD2, RP11-349G13.1, CYCSP45, NDE1P2, REC8, GRB14, C1QTNF2, AC006026.1, ALG3P1, BIK, ENO1P1, KRT18P38, RP11-371A22.1, THAP12P7,
CEP164, HMGB3P9, XXBAC-B562F10.12, RBM46, CLDN18, LLNLF-173C4.1, RPL21P10, DUSP28, FABP5P11, HMGB1P5, HMGB1P21, ATP8B3, TAF12, RP11-151F5.2, GSTA2, GDPD4, AC005822.1, SLC9B1, NDST4, RP11-567G24.1, LGALS14, GOLGA6L7, RP11-47G11.2, RAD51L3-RFFL, CPEB3,
RPS10P3, ZNF723, SLC19A4P, THAP8, FFAR1, KHDC3L, EZHIP, HSP90AA4P, MISO1, ACY3, CLECL1, ZHX3, RP11-119F19.4, RP11-123C21.2, GAPDHP32, RP11-365F18.3, ANKRD30BP2, RP11-65B7.2, RBMX, OR13I1P, MAGEE2, RPL17-C18orf32, CARD10, CTNNA2, CH17-125A10.1,
ATP6V0A4, RNF148, PPP1R14D, SEC11B, MTND4P13, FAM193A, NOP56, RP11-155G14.5, SUCLG2P2, SMARCAL1, THAP11, ABCB11, RP11-529F4.1, RP11-254G11.1, PLEKHD1, SPANXN1, NOP16, AC027612.4, AC138645.2, RP1-203P18.1, SPINK2, MRPS22, RABGGTB, MXRA5Y, GLRA3,
FRG1GP, LARS2, KB-1592A4.16, PRDX3P4, RPS3P7, RTF1, DOC2B, IRX5, SPATA31H1, PKD2L2, BTN2A3P, SV2C, FBXO27, EMC3-AS1, AC016712.2, RP11-10G12.2, RP11-119F7.3, RNF7, NARF, MON1A, CCDC121, WHR1, HNRNPA1P12, PLEKHA8P1, RP11-350G24.2,
ABHD10, MANEAL, CCDC190, ZNF177, KLRC4, ZNF439, NDUFB5, RP11-566K19.12, UTF1, GRIN3B, ACTMAP, PABPC1P1, RGR, RP1-315G1.1, ZNF16, RPS24P8, DENND10P1, CCNL1, OR2A4, S100PBP, ANP32BP1, PLA2G10, RAB5CP1, EID1, MUC21,
RSPH6A, TCHH, UNC79, NKAIN3, TBX1, GRK6, ACADM, RP11-617J18.1, OR6K1P, DPY30, CLEC14A, TSSK3, MTND4P6, NRBF2P4, TMCO6, KCNH6, MAP4K2, FAM238B, SHLD2P3, WASH7P, RP1-34L19.1, RPL12P13, PAGR1, FAM197Y8, DNAJB5P1

Transcription factor: NOTO (notochord homeobox)
